Gene set: ribonucleoprotein complex
Species: Homo sapiens
Database: Harmonizome dataset COMPARTMENTS Text-mining Protein Localization Evidence Scores
Description: A macromolecular complex containing both protein and RNA molecules. (Gene Ontology, GO_0030529)
Set type: cellular component
Association: protein-cellular component associations from automated text-mining of biomedical literature
Measurement: association by text-mining

Genes (2487):
HNRNPC, HNRNPDL, RNASEH2A, EIF4E, EEF2, AGO2, RPS6, EEF1A1, EIF4G1, MTOR, DICER1, HNRNPA2B1, HNRNPA1, RPS6KB1, SRP54, SNRNP70, RPL11, SNRPA, EIF4EBP1, TERT, PABPC1, RPS19, DDX19B, U2AF2, ELAVL1,
FBLL1, RPL5, PTBP1, RPS3, EIF2S1, POLI, HNRNPK, SRP19, AGO1, SRSF2, RPS14, RO60, SMN2, EIF4B, TIA1, CBS, RPL3, RPL10A, UBTF, RPL7, NUCLEOLIN, RPL22, EIF5, RPS2, RPS12,
SRSF1, PIWIL1, EIF5B, DDX6, EEF1A1P6, COIL, RPL10AP3, SRP9P1, SRP9, G3BP1, RPL4, RPL32, MGAM, RPS17, RPL13A, RPLP0, AKT1, RNASE1, RPS6KA1, MVP, TP53, TRIM21, EIF5A, YBX1, PRPF19,
STAU1, DDX47, DCP2, NOP58, SRPRA, SMN1, HNRNPL, RPS10, INS, CSN1S1, RPS15, SNRPD1, DKC1, FUS, SRP72, RPS5, PNPT1, DHX8, DCP1A, SRP14, RPS16, RPS8, GAPDH, HSPA4, NHP2,
DROSHA, RPS7, RPS26, HNRNPD, RPL29, EIF6, LSM1, RPL35A, RPS13, HNRNPF, PCBP2, SRP68, PRPF8, SNRNP200, RPS24, GTF3A, DDX20, MRM2, RPL10, DHX15, ACTB, RPS18, RPL19, MATK, NOP56,
ACTG1, MRPL13, ALB, UPF1, FMR1, RPS9, RPS18P12, MDM2, RPL12, RPL14, NGDN, XRN1, EDC3, XPO1, NXF1, RPL26, SF3A2, RPL30, SF1, RACK1, POP4, PRPF3, LSM14A, MKNK1, RPL6,
RPL9, RPS20, RPL27, SLU7, RPL21, TSFM, EFTUD2, NOP10, KHDRBS1, TEP1, NMD3, TARDBP, SSB, POP5, FXR2, FTL, AARS1, FXR1, FTH1, PCBP1, EIF2AK4, CDC5L, RPL8, GEMIN5, RPL27A,
RPS4X, NPM1, RPLP1, PRPF18, RPS27, DDX23, RPL7A, RPP21, RPL15, GPR162, SF3A1, RPS3A, DNAH8, RPL36, RPL41, RPS25, PRMT5, SLBP, RRN3, ABCE1, HSPD1, RPS21, RPL24, LSM2, HNRNPM,
DHFR, SBDS, RIOK2, CAPRIN1, EIF4A3, SEC61A1, ATXN2, SRSF3, SYNCRIP, NOB1, STRAP, PRPF6, LSM11, LARP7, RRM2, U2AF1, RPS23, RPL37, SNRPN, RPS15A, CPEB1, RPL26L1, HNRNPU, RPP30, KHSRP,
RPL35, POLR2A, PARP4, LSM4, ODC1, GEMIN4, TDRD1, SRSF5, TOP1, GLB1, TAT, IGF2BP1, RPL31, GEMIN6, ETF1, RPL18, TIAL1, RPL39, RPS29, PAIP2, SECISBP2, CELF1, EIF3C, UBA52, RPS26P6,
RUVBL2, TPI1, FAM20C, HSP90AA1, EIF3CL, RPL13, RNH1, SP6, MOV10, HNRNPLL, EDC4, TRIM5, RNASEL, RRM1, ELAVL4, EIF2S2, TSPO, SRPK1, RPL7P32, RNMT, RPL23, DDX21, HARS1, MYC, HNRNPA3,
SRSF4, HDLBP, TNRC6A, RPL36AL, TTF1, RPS11, RPS6KA3, RPS28, RNASET2, RPS6KB2, SF3B1, EEF1B2, PRMT1, RPL34, LTV1, FOS, METAP1, MRPS7, RPP38, SART1, RPLP2, NCBP2, SF3B2, RPSA, HNRNPH1,
EIF1AX, PUF60, RAE1, EEFSEC, LSM10, CCND1, RASA1, TG, KCNG1, RPL38, ALPG, NME1-NME2, ALPL, ALPP, PNISR, LARP1, CPSF1, NME2, CNBP, TNRC6B, MBNL1, RSL24D1, GRSF1, DDX46, VARS1,
RPL23A, CWC25, PDGFB, DDX17, METAP2, EIF4H, APOBEC3G, YRDC, PUM2, RPS27A, PHAX, PGK1, GEMIN7, SND1, ILF3, EIF3H, RPS4Y1, IGF1, CD4, SMNDC1, QKI, ACP3, QARS, RNPS1, EIF2AK1,
PTEN, DDX4, MORF4, RPL37A, PRMT3, ELAVL2, H3-3B, H3-3A, RPS27L, LSM6, TFIP11, TST, HEXIM1, NONO, EIF3E, DDX24, EIF1AY, ELF2, TSC2, MAGOHB, DDX5, PPP1R8, LYZ, PDCD4, PDPK1,
RALY, KRAS, TXNL4A, TSR1, EIF4A1, HNRNPH2, MAGOH, RPP25, BCKDHA, GALK1, H3-7, GCN1, RNASEH1, HNRNPR, CAT, CREB1, SCGB1A1, REL, MBP, CSNK2A1, PIWIL4, EIF3G, H4C3, H4C2, H4C1,
H4C5, H4C4, H4C12, H4C11, H4C9, H4C8, JUN, H4C15, H4C14, H4C6, H4C13, H4C16, CLEC3B, EEF2K, ATP2C1, SELENOS, SMG6, SART3, MRPL12, TSN, ZNF185, GSTA4, TAF15, TRUB1, GSTA3,
DGCR8, MEPCE, GSTA2, DHX29, RPTOR, GSTA1, CALM1, RPN1, SFPQ, CALM3, CALM2, TNF, PCNA, SIK1, RBM14, TXNL4B, CDKN2A, PRPF31, TARS1, IRS1, KPNA3, RBM4, RBM3, PDCD11, TDRD7,
DDX25, SRSF9, SRC, HSPA8, PATL1, CSNK2B, NTSR1, CWC22, TNPO1, MTIF3, CYP2B6, PKM, IGHV3-30, ADAR, CLK1, RRP9, PRPF4, BMS1, TYMS, MMP8, SNRPD2, TUBA1A, H2AC20, H2AC18, H2AC19,
HNRNPUL1, FAU, CDK9, SNORA29, TARS2, RCL1, LARS1, RPL39L, CIRBP, GUSB, MANF, RPL36A, PAIP1, PNO1, HEXA, HRAS, SNRPE, EIF3F, MTRF1L, SUMF2, KRR1, SOD2, DBR1, PNN, CTNNBL1,
UTP18, PRM1, EIF4G2, SYMPK, SRSF10, DAZAP1, ZHX2, CPSF3, CSDE1, RBM22, CSH1, EIF2AK3, NIP7, IFNA1, RPS6KA5, TDRD6, HLA-B, PARP1, SNORD52, BOP1, CLCA4, SHQ1, PQBP1, HSPE1, INSR,
EBNA1BP2, NAA38, UPF2, KPNA1, PUM1, CALR, CP, LGALS3, PRPF40A, STAU2, CSH2, RPS6KA2, RAD52, RBMX, TCOF1, TTC8, CLCA2, TGS1, RRP12, SRRM2, ANG, TBP, CD2BP2, AGA, LSM12,
XPO5, PIH1D1, GEMIN8, CASP3, CD79A, RBM25, TPM2, UTP23, CSF2, NSA2, OGFOD1, SURF6, ATF4, YARS1, PABPN1, POLR1B, RPL28, HNRNPAB, CLCA1, TFRC, G6PD, LSM3, UBB, UTP20, SEC62,
MSI1, CSTF2, DECR1, PKLR, HBB, RBM23, PRMT2, NOP16, TRIM71, SEC63, PTPA, LATS1, MKNK2, LAS1L, MAPT, MAEL, CDK1, RPP14, LSG1, CNGB1, EIF4E2, CDV3, TDRD9, PES1, AMD1,
CCNT1, SIRT7, PAPSS1, TLR7, LSM5, EIF4A2, ALAS1, UTP6, SIRT2, USP39, MVK, POMC, SH3BP5, SKIC2, RPS6KA6, WDR12, DPH1, LSM7, ATM, BTBD2, CSNK1G3, DHPS, RBM5, ZRANB2, SNRPA1,
AGO3, MMP10, TEF, MSL2, KGD4, GLUL, LSM14B, EEF1D, CARHSP1, EIF1, MAPK3, RBM8A, SNW1, DHX9, PPIA, MDH1, MRPS12, PARN, MTRF1, MIR17, OAZ1, EIF4E1B, PRKN, ESR1, NGF,
SNRPB, TCERG1, IL1B, PPIL1, MAP2K1, SH2D3A, RPL22L1, GTF3C1, PUS7, ANXA2, GLE1, TDRD3, ANOS1, DAP3, SF3B4, ZNF318, TAF1C, BCL2L1, LUC7L3, ASCC3, MT-ATP8, MYBBP1A, B2M, EWSR1, MDH2,
APEH, IL6, XRN2, POLR1A, BYSL, MRPL11, SMG1, LARP6, MRPL41, PRORP, CENPV, SNRPC, SERPINB6, PTGDR, CD34, TET2, DHX16, DNAJB1, FRY, TXN, EGFR, NOVA1, C9orf72, MAP2, SKAP2,
CYB5A, NLRP8, TNRC6C, CDSN, YWHAZ, IGF1R, AFP, EIF2AK2, HSF1, RUNX1, RBMXL1, IPO5, IGF2BP3, IPO7, HIF1A, PRG1, BTBD1, ARHGAP21, CENPB, DHRS2, NOP2, BBOX1, HLA-DQA1, TARBP2, OTC,
BAZ2A, SAMD4A, LIN28B, ELAVL3, VEGFA, TDRD5, MTR, PLRG1, MRPL3, SH2D3C, NAA30, MRPL58, CLPP, HFM1, TRMT10C, SDF4, DDX1, HPRT1, CDKN1A, ADRB1, DDIT4, USB1, TRMT112, BTF3, CDK2,
RPP40, ST8SIA2, NOLC1, G3BP2, NOP53, SARS1, CHD7, KNL1, FGF2, RRP8, RPS4Y2, MAPKAPK2, UBD, ALDOB, TUFM, TAF1A, CRP, TAF8, AQR, CRNKL1, CREBBP, STK11, DND1, SHMT1, CDK4,
GCG, RUVBL1, TPT1, NANOS2, CWC15, STX1A, IGF2, UPF3B, MIR107, TRHDE, SMIM3, RPL10L, TRA2B, CPEB4, WARS1, DIS3L2, IL2, NSUN4, DCP1B, RNF113A, TNFSF13B, SIRT1, NAA50, GFM2, MALSU1,
PHB1, HMBS, SUGP1, TRIM25, ALAS2, MRPS22, MIR146A, ADARB1, GFM1, RIOK1, CNOT8, NKX6-2, EEF1A2, DHX36, WRAP53, HTT, DDX52, TENT2, NRAS, OAT, CDA, ATXN3, DDX56, MIR145, PHF5A,
CNOT6, SNRPD3, FN1, HCCAT5, MCM8, LPO, IPO8, MEX3B, BRD4, DOHH, PHGDH, PTH, LARP4B, ZFP36L1, EPRS1, WT1, CCNB1, GTPBP4, MTERF1, MDN1, LGTN, FKBP1A, RBFOX1, SAT1, RBM42,
STAT3, RHEB, WDR77, COX6CP4, PPM1G, EIF4G3, TFB1M, TEX10, GSPT1, MAPK8, HBG2, DDX42, MARS1, UBL5, ZNF692, ASXL1, CNOT6L, WBP4, MTIF2, EIF4EBP2, MEX3D, TMEM11, GOT2, OAZ2, BCAS2,
PSMC6, THOC1, EEF2KMT, BUD13, GSK3B, MAP4, PML, YY1, ERBB2, ENO1, DAZ2, MIR21, POP7, PTGS2, DAZ1, STIP1, HNRNPA0, BDNF, PNRC2, CS, PRKDC, IER3, SRSF12, MKRN2, H2BC12,
TUB, PTMS, SRGN, DEK, NUP98, UBE2H, CCT2, LUC7L2, NOC4L, AGO4, RIGI, IARS1, CDK11A, TGFB1, CDC14A, CPSF6, FTSJ3, PAK1IP1, AR, MAPK9, CSN2, SRPK2, F2, MARCHF7, WDR18,
DAZL, TKT, XAB2, MTRFR, SF3B3, DYNC1LI1, APOH, PTCD3, CELF2, GNL3L, RAF1, PUS10, RC3H1, MAN1A2, NOL3, ALDOC, EIF2B5, ZRSR2, ZFP36, RBM28, SERPINA6, SCNM1, MSTN, MRPS24, BZW2,
MIR210, INO80E, PHB2, MIR222, IPO11, ZNF276, ERAL1, PRPF40B, NUP214, TP53INP1, NXT1, RAVER2, CCT6A, RPF2, EFNA1, GRN, CRYAB, CNOT1, TRIM24, KIN, MRPS33, DXO, ERI1, PIN4, DPH5,
HMGA1, SLC2A1, TMX3, H2BC5, SRI, BAG6, EIF3K, DCPS, PIN1, LALBA, XPOT, DDX39A, GIMAP7, ARG2, DMD, EXOSC8, FDX1, IVNS1ABP, DLK1, GALE, BUD31, UNG, SERBP1, SMCP, SNU13,
PPIG, RBBP9, VPS13C, ZNF281, GRAMD1B, PTGS1, DNMT3B, TF, RBPMS, JAK2, ISG20L2, YME1L1, GET3, TMBIM4, RNASEK, MAPK7, JPT2, MGMT, GLUD1, ARHGEF19, TDO2, RAD51, SIRT6, EGR1, STX2,
DMPK, MRRF, P4HB, DSE, SLA, CEBPB, UTP4, CDC40, VCP, MACROH2A1, GSPT2, PRMT7, ZNHIT3, DENR, ALLC, DHX33, H2BC26, H2BC18, H2BC9, TSKU, ADGRE2, EIF3B, H2BC7, H2BC4, MKRN1,
H2BC1, EZH2, GNL3, CASP8, TWIST1, PSAT1, EXOSC5, SIRT4, RARS1, NSUN2, TH, FGFR2, PPBPP1, ALDOA, LIG1, SEPSECS, TREX2, IGHMBP2, KPNB1, OTUB1, SIRT5, NDC1, TARBP1, WDR43, PDIA2,
KLK3, DNAJC7, RBMY1J, FGF9, RHBDL2, EMG1, VHL, TNP1, APOB, RHO, SGK1, HSPB1, LIG3, CNOT7, NF1, CFB, G6PC1, GPX1, LHCGR, FUBP1, RPL18A, SOD1, NOP14, USP9X, PRR5L,
TSC1, BAX, CDKN1B, ALYREF, SRF, NRXN2, TSNAX, CPSF4, POLR1D, IL31RA, CA2, HABP4, PWP1, SLC35E2B, EFS, ZKSCAN7, ENGASE, IDH2, NR3C1, CD44, MAST4, SDHA, MIF4GD, RC3H2, ATP5F1B,
DARS2, HIPK3, PPBP, XIAP, NT5E, YBX3, RIOX2, URB2, MYB, ACO1, TNP2, NOTCH1, LDHA, NUMA1, TUG1, TREH, UTP15, RBBP6, GH1, NAT10, NELFCD, CLEC10A, NPB, GNRH1, AGTR1,
AMMECR1, ANK1, PNMA3, SLIRP, SCN4A, MX1, DNASE1, MTG1, CALU, SENP3, PGAM1, PIK3CA, MYCN, MEX3C, DIS3L, PROS1, FSIP1, LGALS1, ARC, SAFB, CSRNP2, ADAD1, PAH, H2AC8, H2AC4,
SIRT3, ACO2, GOT1, UBQLN2, TRIM65, ABCB1, PAX5, ZFAND5, AKT2, E2F1, CEBPZ, PCID2, DCTD, CRYGB, SUV39H1, FLT3, MMP11, ADA, RIMKLA, RUSC1, MRPS16, JMJD4, PYGM, DDX51, RPL3L,
HEATR1, DNAJC4, NARS2, RBM46, IGKV3-20, PGK2, MIR10A, MRM3, FTSJ1, CLPB, AACS, RBMS1, SURF2, BRWD1, PRNP, SP100, CXCL8, HDAC6, BIRC5, SCX, BRF1, EMC2, PPWD1, RNF10, TYR,
REV3L, HEXB, PPP4C, UBE2D2, PPP1R15A, JUND, CRIP3, IFI35, SLC38A2, EXOSC2, CTIF, ATP5F1E, ISG15, PRKRA, BCLAF1, NTMT1, RRP15, EPM2A, PDIA5, EXTL3, PLAA, AP2M1, ENTPD5, LEP, SMARCA5,
PARP8, FMR1-AS1, RPS6KA4, RNPC3, NIBAN1, IDH1, HMGXB3, CLPX, TAGLN2, PRP4K, H3-4, TMPRSS15, ETV5, JDP2, NDUFAB1, AGR2, PDIA3, ZIK1, RICTOR, RRS1, YBX2, CLK4, ELF5, POLR2G, H2AJ,
H2AC17, H2AC14, H2AC7, H2AC12, RBP7, PYGB, SRRM4, H2AC11, PYGL, NKRF, HK1, RBFOX2, MACROH2A2, SST, MYOD1, H2AZ2, ACAA1, DUT, SET, NME3, MED4, CALCA, EED, WDFY1, HLA-DPB1,
METTL1, SSPN, H2AB1, SMARCA2, NDUFB11, SERPINF2, MTDH, SRPX, C5AR1, GRIA2, TOMM40, GCDH, TSR2, IFITM3, ZNF473, DNAI4, FAF2, TRAV38-2DV8, TASOR2, OR4C6, PXDNL, GRB2, NUFIP1, PPP1R2, H2AB2,
GPX4, WDR46, SNRPG, MYO5A, MAT2A, CCND2, RELA, TPM1, SERPINH1, SLC39A5, PRL, SLK, RBM20, BRCA2, DNAJB4, H2AC6, RPAIN, AGT, SPTBN1, NME4, GSK3A, NUP153, GNL2, PDIA4, TSKS,
PARP15, DHX35, ABCD3, USP10, MPIG6B, NPPA, CASC3, HOXA1, TSPYL5, TTR, HSD17B8, CDK13, RIMKLB, MAF1, YY2, GADD45A, TYRO3, PYM1, PPIB, CD248, EDN1, MAPK14, ITGA2, RET, IFNB1,
PMM1, CFTR, RALA, SOS1, APRT, DNMT3A, LRRC28, WHR1, ZNF3, ELAC2, WRAP73, VCX3A, DIS3, TPR, TMBIM6, RIDA, THPO, LETM1, HEXIM2, CNOT3, TAF13, KRI1, ZBTB11, CFAP45, ATIC,
EVC, ELL2, COL1A2, HSPA1A, ELF3, ZNF174, AP1M2, UBC, CARD17P, PRM2, LGALS4, TNS1, ZNF644, TP63, CHERP, ACLY, TPD52L1, JTB, HAX1, EBPL, KLK10, NUDT4, TLR9, PPAN, HSPA5,
POLR2L, BRCA1, GZMA, RTRAF, ARHGAP8, RRP36, SPATS2L, MTFMT, TDRKH, MRPL16, RIOK3, GNAI1, CHAF1B, NANOS3, UTP14A, DEFA1, MRPL48, PELP1, NOA1, WDR3, MRPS2, DEFA1B, USP4, LTO1, DCAF13,
NOL10, NOL9, DAZAP2, ZNF24, TFB2M, MRPS27, SLC25A24, BUD23, TBL3, MRM1, SLC7A10, MRPS11, HSD17B10, EIF3L, AHSA1, FLVCR1, PGP, PPIH, POMP, OXA1L, PRAMEF10, PWP2, ZAR1L, CERKL, IFNG,
CSNK1A1, PPP1R1B, PSMD11, DNAJC3, MRPL10, MRPL42, MRPS34, MRPL55, ATXN2L, MIR10B, CR1, MRPL34, MRPS9, MRPS5, MAP6D1, MRPS14, MPV17L2, PARP14, MRPL18, FLT3LG, MCTP1, MRPL53, MRI1, P4HTM, TSPAN2,
PTCD1, MRPS15, PAPOLG, MRPL28, NDOR1, SYNGAP1, UMPS, MIR31, EIF4ENIF1, DYRK3, UACA, ESRP2, SPI1, SRL, TPRKB, SLA2, GATA3, NOL11, PDCD10, CHORDC1, CRIPTO, ZIC4, EXOSC4, ZNF263, ZBP1,
GADD45G, PSG8, ZC3HAV1, GDF3, ECI1, EPG5, RGMB, WDR33, CPSF2, ZBTB7B, UBA2, MIR27B, RBMY1F, BUB1, SOX4, DZIP1, KPNA5, HEBP2, MRPS30, IFIH1, WDR62, TBC1D24, SLAMF6, GADD45GIP1, PAX2,
ST18, COX18, MRPL37, CCNB2, DPPA4, PAAF1, EOMES, TJAP1, CHCHD1, RBM4B, CACTIN, RBM39, IGLL1, KLF1, SNRK, MYH14, GOLPH3, EVC2, FASTK, MED23, PIWIL2, RAG1, INCA1, DHRS7C, GOLPH3L,
SNRNP27, WTAP, POLRMT, STPG1, NCOA6, SLC43A1, RNF17, UNC45A, ZMYND11, IFT80, ZAR1, AQP9, CREM, KCNK6, TNFRSF11B, MIR181C, MAPKBP1, HSF2, ASAP2, GMCL1, CABP4, MRPL40, LAMTOR2, RMND1, RSRC1,
APBA1, SMG5, CUX2, ELK4, SDHD, CNTN4, APOBEC3F, USPL1, NSG2, DPPA2, GTF2H1, SPATA13, DYNC2H1, TOMM70, MCM3AP, BCL6, CLCN6, PMS1, KLHL27, C11orf58, AUH, EME1, MIR184, GIPC2, RRP1,
LRBA, STC1, N4BP1, YTHDF2, BASP1, TOMM20, PAN2, ZPR1, CLP1, PPP4R3B, CYLD, KRIT1, UBE2D3, AURKAIP1, CDC37, AFG3L2, MIOX, CCDC40, NEK1, OGN, TSSK2, DUOXA2, CLK3, MIRLET7B, FIGLA,
ALG3, SLC5A3, NT5C1A, TNFSF11, MIR25, LPIN1, TTC21B, LUC7L, BDKRB1, SPCS2, ZC3H12D, MOCS2, SUMO3, PSMC2, VOPP1, WDR35, IFI44L, NT5M, NANOS1, GYPA, PARL, SUMO2, SRRM1, SLC27A4, UFD1,
MIR185, NTRK3, UNK, CHRNA1, COG8, MBD1, MSX2, SOX21, OMD, IL7, RDH12, MIR191, MLXIP, HSD17B6, CER1, FKBP4, PKP1, G6PC2, SLC2A5, MIR133B, ZIC1, GIGYF2, CLNS1A, GPD1L, NPAS4,
IFT122, CCNF, IFIT2, ERMAP, MSI2, CARM1, GBP3, ID2, GABPA, TOMM22, DEAF1, SH3PXD2B, PSEN2, PPEF1, HPS4, PKP3, DCLK3, GSTO1, SLITRK1, SLAMF1, MAPRE2, ARHGAP4, IGLV7-43, ARPC5L, CYTL1,
TAL1, NUFIP2, WDR45, LXN, SLC35B2, DEFB103A, HMX2, GATA2, NKX3-1, PTBP3, PAX3, MEI1, ENY2, SLPI, DEF6, PHF2, RARRES2, ATP5PO, MIER1, SNUPN, PAK6, SUPV3L1, TUBA1B, TAAR8, DEFB103B,
RPN2, PGAM5, CUTA, TBX2, KRTAP1-3, PTDSS1, SPATA21, FHL1, RP9, LYAR, SRPX2, SCRIB, DDB2, ESRRA, XCL1, ABCB7, MITF, PABPC4, IPPK, BCL11B, COX11, PNP, UCN2, SYT11, NTHL1,
DPYSL3, PXK, GFRA2, UROD, LSS, BAK1, MFRP, RUNX2, KRTAP1-1, PSKH1, GATA1, RIPK4, BPTF, WDR19, MPHOSPH10, SH3GL3, MKI67, GUCA2B, TCF7, ACAP1, OSM, NKX2-5, RBMY1A1, SLC25A31, WDR36,
ALG9, HLA-DQA2, NDP, ACYP2, CSTF3, ACYP1, MYOT, NUTF2, GOLGB1, NAA20, DAD1, SLX9, LMO2, RPAP3, MIR215, ADNP, AHRR, MTO1, UBR5, SRA1, DERA, BCAT1, MRPS10, MKKS, ST13,
RASL11A, CCAR1, ZNF106, TMTC1, KMO, LIMD1, IGFALS, ATE1, MMP1, SPG7, PITX1, KRT1, KDM6A, NPAT, RASL11B, RPS19BP1, MT2A, OLA1, SMARCC2, UBL4A, FZD5, ESCO2, SAE1, TIMM9, IFNL2,
UTP3, ACSS1, SCN5A, LRPPRC, ZC3H12A, CAPN10, RARS2, CCNE2, FH, BGN, SALL1, USP18, PDE1C, CCDC34, CRHR1, VEZF1, CAMK2A, IGF2BP2, SEMG1, MN1, RAB40AL, IL17A, KRT14, IMPA2, TTI1,
SPCS3, CELF4, WDR5, RARB, TAF1, C4BPB, CDC25B, ALAD, RBSN, YIPF7, PRSS21, ARPC5, PHLPP2, DNAJB6, FBXO7, QPRT, PCCA, CGN, AASDHPPT, LSR, FDXR, SLC9A6, CCT3, TENT4B, MSMP,
MYCL, TIMM44, MFF, SPRED1, SQSTM1, DNLZ, PHEX, TFAM, USP36, LDLRAD4, PMS2, DDB1, NT5C2, PLIN4, IFIT1, CLOCK, MADCAM1, SHANK2, FBN2, GRWD1, STK38, SLC16A1, AK6, SP7, IL22,
LMO4, HINFP, LCK, LOX, CD52, DOK3, POU5F1, TRIM10, AKAP3, CTF1, UBE3A, TRIM26, MSLN, GABRB3, KLC3, PIGA, GPC3, SIRAL1, TRIM15, RBP3, MPG, TUBA1C, TSLIG3B, SCARA3, KIF3C,
HNRNPH3, SLC25A20, SEMA4A, HCAR2, ERCC3, RASGRP1, SIN3B, UQCC1, EIF3M, ZP2, ANTXR2, MIR211, SUMO1, TUT4, SUGP2, DCN, PSMD5, GLI2, PPID, PHLPP1, RECK, U2AF1L4, NCOR2, LATS2, GRIA4,
GARIN3, GABRA5, PARP3, HSPBP1, PLOD1, WBP11, SPP1, IL7R, RBM15B, BMAL1, FBXO44, C9orf78, CD2, GPR176, LARP4, CD19, SEPHS1, FMOD, SRPRB, ATP6V0B, C4BPA, PPP1R10P1, PFKFB2, MIR98, CAPS,
GPKOW, MELK, BTG1, SUCLG2, PCCB, SNRNP40, EPGN, TAF9, ZCCHC7, GNAZ, IFI44, SDS, ZEB2, PRPF38A, OSR1, SCN11A, NBR1, SRSF11, LDHC, TES, DOK1, RNF2, FSHR, NCBP3, C1D,
GNL1, SYF2, MAGEA4, APOBEC1, SLC6A3, CACNB4, DHX40, MMD, ESRP1, CLK2, HOXA4, HSP90AB1, DDX39B, PIM1, TRAM1, NCBP1, NSUN5, SNRPB2, MYH10, THOC5, TBX1, SAP18, KDSR, BRD2, SAMD11,
BLOC1S6, TINF2, OXTR, PSMD2, SKI, NR1I2, AFF1, MARCKS, POT1, HERC5, PIP4K2A, PENK, ASTE1, UBA7, SERPINA4, BCAT2, UBN1, KIF4A, TXLNA, IGHV1-2, HAT1, GPR75, BMF, CAPRIN2, KAT2A,
RRP1B, EIF4E3, PDX1, PIDD1, GGT6, DRD3, PRC1, CDC123, SCAF11, PCNP, CHRNE, CPS1, GGT7, GGT5, GGTLC1, MAGED2, MCRIP2, CCL5, AFF4, EP400, TTC4, ACAA2, SYCP2L, ARHGEF4, TAF7L,
NFU1, DRG2, SEC11A, RRAGA, PPP6C, PPP3CC, TOX3, ACIN1, CT47A9, HTR2C, CLEC17A, PTPRT, SSX2B, PPP5C, POLDIP3, TMOD4, PPP2CB, CCDC62, CHODL, ABHD14A, RTCB, MCM7, HIP1R, UHMK1, ZMYM3,
RGPD3, PPP3CB, PER3, NDN, TNFRSF25, CD46, ASNS, SPIC, FXYD7, CREBZF, THRAP3, PPP3CA, SUPT20H, KIF5A, UBR2, TERF2, PPP1CB, TFDP1, POU4F3, FGFR1, RAB34, PARP2, LRRC26, PPP1CC, ATF5,
POC1A, CCNL1, CDK12, GP1BA, FBXL20, DUSP6, XRCC6, PARG, CHD1, NOL6, HMGCR, MIR100, INVS, IGF2-AS, KCNQ2, FXYD6, CRHR2, SETD2, ATP1B3, TERF1, TIMELESS, SYNJ1, MAGEC1, GPR139, NAIP,
APCS, BCL2A1, PARP10, ACE, AFM, DAND5, LCMT2, RNF40, CACNB3, AIFM1, CPEB3, GH2, NACA, GLRXP3, SELPLG, GGACT, GCH1, ARL4D, RGL1, CCL15, WFS1, SLFN5, PPP2CA, TUBB1, PEG10,
NUP88, CCNA2, CLCN5, SEC22B, MED13, LAMP2, UBR1, SIK3, THUMPD2, MAPKAPK5, IBSP, YWHAB, COPS5, PLXNB2, GLI3, CAPN6, TFPI, ZNF629, ZNF569, ZNF763, ZNF501, DYNLL1, TCIRG1, GNAT1, DYNC1H1,
PRDM14, ZNF44, PPP1CA, BRD3, PEX2, EXOSC9, SKP1, MAT1A, SRFBP1, RSL1D1, MRPL19, SERPINA3, GAGE12F, BCL6B, JAG2, IFIT1B, PDS5B, RANBP2, SLC25A1, TENT4A, VSX2, UBASH3B, MLLT1, UBL3, TXNDC11,
GAGE12I, PEX1, IRF2, VTCN1, CASP8AP2, KCNH2, PSTK, PITX3, GTF2F1, NUDT10, NME1, PDHA2, DCD, BZW1, APOBEC2, SPAG5, ZNF7, CGB5, CGB7, PCDH15, REST, TRRAP, PHKG2, TLK2, PLIN2,
MIR190A, FUBP3, ZNF436, MBOAT4, TAF4, AANAT, GMDS, PSMC3, OPRPN, MMUT, KRTCAP2, LBP, PADI4, NAA15, FLI1, E4F1, CGB3, KAT8, STAT2, NLE1, CGB8, TSPYL4, KPTN, CNOT2, TOP3A,
TGM4, ETV7, LDHAL6B, MYEOV, WRN, USP7, PARP9, FCF1, WTIP, SLC25A18, WIPF2, TYW1, NACA3P, OTUB2, CPN1, ATP6V1D, RHOA, MSMO1, ANKS1B, SEC31A, CUL4B, EIF2A, NUMB, CFI, TIMM8A,
NARS1, NFKBID, LIFR, ALK, TMCC1, CRY1, SNAPIN, PARK7, QRSL1, DIMT1, DPYSL2, CDC6, BEX1, PSMD13, MAPKAPK3, MSMB, FARS2, TSHB, FRG1, COPS9, FBXO11, CCT4, RALBP1, BEX2, TTN,
ATXN1, PDE5A, SMARCD1, ADGRE1, NGRN, C4A, CTPS1, HEMK1, STRC, STRCP1, HNMT, ZFTRAF1, CASP2, IFT54, ZYX, ELL, LIN9, CLTA, UNC93B1, PSMC1, FARSB, KMT2A, ACOT7, MAPK1, TRBC1,
ABCA2, SMC5, SUOX, TNFRSF11A, CHCHD4, RBM19, RNGTT, PPP1R10, RHCE, MYO5C, GPR31, EBAG9, OPTN, ATP11A, RNF8, REXO1L1P, PPT1, PFKFB3, POLR2B, XPC, TRIM32, DNAJA1, FUT4, C6orf89, FGD1,
LUZP4, HOXA9, CKAP4, OPRM1, SEL1L, RAB10, PI3, ZNF79, ENSA, CEP104, KRT15, IL20RB, SCN8A, SIVA1, PAMR1, JUNB, PSPH, LCN1, NHLRC1, GHR, DDX3X, TOX2, EEF1G, YJU2B, ABHD2,
TIMP1, AICDA, IMPACT, CYP11A1, UROS, PER1, RGS4, NR3C2, MPV17, CAPNS1, POLR2J, SMAD5, BIN1, TBCD, CRYGD, PPME1, VSNL1, TAF6L, SCAI, RRAGB, SDHB, DAP, PIK3CG, CCNDBP1, ZFP82,
SETD1A, MIB2, TOP2A, TBX22, SMC6, ESM1, MIR96, DPYD, FAM3C, MYT1, SELENOH, PDIA6, H1-0, HELZ, SCN2A, INTS11, RTCA, ERH, SELENOM, GRB7, CNTLN, LETMD1, CD38, TIMM8B, BCL10,
VPS13D, ZBTB16, PGD, ARL2, SERGEF, PLAT, ISCU, CD3D, TPP1, HTRA1, ACVRL1, OLIG2
